Organism: Mus musculus
Source: miEAA, GO Annotations indirect mature

microRNAs (3):
- mmu-miR-5110
- mmu-let-7d-5p
- mmu-miR-124-3p

microRNA set: regulation of blood volume by renin-angiotensin (GO:0002016)
